Organism: Danio rerio
Source: Gene Ontology annotations
Aspect: biological process
Evidence codes: IDA direct assay

Genes annotated directly (1):
- tdrd6a (tudor domain containing 6a): involved in, IDA PMID:30086300

GO term: P granule assembly
The aggregation, arrangement and bonding together of a set of components to form a P granule.
Identifier: GO:1903863
Synonyms: germline granule assembly; germline granule formation; P granule formation; polar granule assembly; polar granule formation
Parent terms: is a P granule organization; is a membraneless organelle assembly
